Organism: Homo sapiens
Source: Harmonizome dataset DisGeNET Gene-Disease Associations
Set type: disease
Association: gene-disease associations curated from genetic association studies
Measurement: genetic association by data aggregation from genome-wide association and other genetic association studies

Genes (19):
BRAF, MBTPS2, EDA, RECQL4, KRAS, HR, KRT85, SMARCA2, RIPK4, MAP2K2, CDH3, TTC7A, TWIST2, UBE3B, LMNA, FRAS1, UROS, SOX18, ALX1

Gene list: Absent Eyebrow
Absence of the eyebrow. (Human Phenotype Ontology, HP_0002223)
Link: https://www.disgenet.org/browser/0/1/0/C0431448
